AT-076
Homo sapiens, Probes & Drugs

Targets (5):
- OPRM1 (opioid receptor mu 1): antagonist; biochemical pActivity 8.78
- KCNH2 (potassium voltage-gated channel subfamily H member 2): biochemical pActivity 5.76
- OPRK1 (opioid receptor kappa 1): antagonist; biochemical pActivity 8.94
- OPRD1 (opioid receptor delta 1): antagonist; biochemical pActivity 7.71
- OPRL1 (opioid related nociceptin receptor 1): antagonist; biochemical pActivity 8.76
